Organism: Danio rerio
Source: Alliance of Genome Resources disease annotations
Evidence codes: IEA electronic annotation

Associated genes (2):
- gsdmeb (gasdermin Eb): implicated via orthology, IEA based on GSDME (Hsa)
- gsdmea (gasdermin Ea): implicated via orthology, IEA based on GSDME (Hsa)

Disease: autosomal dominant nonsyndromic deafness 5
An autosomal dominant nonsyndromic deafness that is characterized by postlingual onset in the first decade of life and high frequency progressive hearing loss, and has material basis in heterozygous mutation in the gasdermin E (GSDME) gene on chromosome 7p15.
Identifier: DOID:0110575
Synonyms: autosomal dominant deafness 5; AUTOSOMAL DOMINANT NONSYNDROMIC HEARING LOSS 5; DFNA5; GSDME-RELATED CONDITION
Parent terms: is a autosomal dominant nonsyndromic deafness
